TSPYL4 (Homo sapiens): relations recorded in curated interaction databases

TSPYL4 interacts with AKAP1 (IntAct/BioGRID) [PMID 24981860]; BOLA2 (IntAct/BioGRID) [PMID 24981860]; BOLA2B (IntAct/BioGRID) [PMID 24981860]; BTN2A1 (HPRD) [PMID 16189514]; CCDC85B (IntAct/BioGRID/HPRD) [PMID 16189514]; CDK5RAP3 (IntAct/BioGRID) [PMID 25416956, 32296183]; CELSR3 (IntAct/HPRD) [PMID 12421765, 14681467]; CEP57 (IntAct/BioGRID) [PMID 32296183]; CMBL (IntAct/BioGRID) [PMID 24981860]; DCAF8L2 (BioGRID) [PMID 33961781]; DFFA (IntAct/BioGRID) [PMID 26186194, 28514442, 33961781]; FMR1 (IntAct) [PMID 31413325]; FOS (IntAct) [PMID 20195357]; GOLGA6L9 (IntAct/BioGRID) [PMID 32296183]; H1-0 (IntAct/BioGRID) [PMID 24981860]; H3-4 (IntAct/BioGRID) [PMID 30021884]; IFT74 (IntAct/BioGRID) [PMID 28514442, 33961781]; INSYN1 (BioGRID) [PMID 33961781]; KLHDC3 (IntAct/BioGRID) [PMID 26186194, 28514442, 33961781]; MAGEA4 (IntAct/BioGRID) [PMID 26186194, 28514442, 32296183, 33961781]; MIPOL1 (IntAct/BioGRID) [PMID 27173435]; NAP1L2 (BioGRID) [PMID 33961781]; NAP1L3 (IntAct/BioGRID) [PMID 25416956]; NAP1L4 (BioGRID) [PMID 24981860]; NAP1L5 (IntAct/BioGRID) [PMID 24981860, 26186194, 28514442, 33961781].
TSPYL4 interacts with NF2 (IntAct/BioGRID) [PMID 28514442, 33961781]; NFKBIL1 (BioGRID) [PMID 33961781]; NINL (IntAct/BioGRID) [PMID 16189514, 26485645]; P4HA2 (IntAct/BioGRID) [PMID 28514442, 33961781]; PIPSL (BioGRID) [PMID 33961781]; PNMA1 (IntAct/BioGRID) [PMID 25416956]; POLR2J2 (BioGRID) [PMID 33961781]; POLR2J3 (BioGRID) [PMID 33961781]; S100A2 (BioGRID) [PMID 33961781]; SULF2 (BioGRID) [PMID 33961781]; TFIP11 (IntAct/BioGRID) [PMID 25416956]; TH (IntAct/BioGRID) [PMID 32296183]; TP53 (IntAct) [PMID 22653443]; TRIM38 (IntAct/BioGRID) [PMID 25416956, 32296183]; TSPY2 (BioGRID) [PMID 33961781]; TSPYL1 (IntAct/BioGRID) [PMID 28514442, 33961781]; ZNF655 (IntAct/BioGRID) [PMID 32296183]; ZRANB1 (IntAct/BioGRID) [PMID 32296183].